RUTHENIUM
Homo sapiens, DSigDB

Evidence: text mining of abstracts

Genes named with it (21):
- CYCS (cytochrome c, somatic): PMID 22985600, 22349020, 24405728, 19939460, 24518539
- F3 (coagulation factor III, tissue factor): PMID 21629963, 24562604, 20846109, 23587478, 23657293, 22243794
- CXCR1 (C-X-C motif chemokine receptor 1): PMID 21598994, 20384382, 22555595, 23771175, 21932821, 23859694
- NDUFA5 (NADH:ubiquinone oxidoreductase subunit A5): PMID 22212994, 21875112, 22945431, 22827695, 20105182, 23250079
- LYZ (lysozyme): PMID 24677803, 20880692, 20938512, 24553967, 24518539
- SPAG17 (sperm associated antigen 17): PMID 24964206, 23458970, 24641724, 24245989, 24616203, 24050206
- CFB (complement factor B): PMID 24807481, 24187928, 24496498, 24803209, 24810464, 24048317
- NOC2L (NOC2 like nucleolar associated transcriptional repressor): PMID 23545753, 20664886, 22837139, 23600523, 23576220, 22807257
- TP53 (tumor protein p53): PMID 21382707, 21382707, 24070188, 22809997, 22964219, 21480648
- CCL21 (C-C motif chemokine ligand 21): PMID 22154403, 22960011, 24459953, 20714621, 23141324, 20938512
- HMGN4 (high mobility group nucleosomal binding domain 4): PMID 22089031, 23662796, 21547311, 21327245, 21660344, 22878532
- CYP2C8 (cytochrome P450 family 2 subfamily C member 8): PMID 21558760, 21434664, 21434664, 21434664, 21075070
- TCOF1 (treacle ribosome biogenesis factor 1): PMID 22159049, 23407741, 24699821, 24486786, 24858349, 23236402
- F9 (coagulation factor IX): PMID 20650626, 23787142, 21146976, 22387036, 24857788
- DSC2 (desmocollin 2): PMID 20195012, 21833401, 21619039, 23425317, 24715055, 24634922
- CYLD (CYLD lysine 63 deubiquitinase): PMID 22356554, 22906879, 24738391, 23060315, 24658459, 20461827
- PGP (phosphoglycolate phosphatase): PMID 24177702, 21216187, 24690555, 19590831, 23978737, 24481140
- DCLK2 (doublecortin like kinase 2): PMID 24100353, 23443803, 24571925, 23624807, 24740394, 23564472
- PI3 (peptidase inhibitor 3): PMID 24100353, 24927493, 22847695, 24900669, 22417128, 21370912
- PVALB (parvalbumin): PMID 21887446, 21986798, 23893046, 22561917, 23659478, 20666385
- ALB (albumin): PMID 23799586, 20846109, 24571925, 24245771, 22877927, 19939460
